# MYNN

Organism: Homo sapiens
Source: miEAA, miRTarBase mature

microRNAs (2):
hsa-miR-1179, hsa-miR-1253
